Gene list: Had menopause 2724
Species: Homo sapiens
Database: Enrichr library UK Biobank GWAS v1
Set type: genes mapped to variants associated with a trait
Resource: https://www.ukbiobank.ac.uk/tag/gwas/

Genes (31):
ACSL1, C5orf47, DEFB125, DENND1A, EFHC2, EIF4EBP1, ELAVL2, EXO1, FANCA, FRYL, FSHB, HELB, HELQ, INO80, MCM10, MCM8, PIWIL1, POLG, PPM1G, PRIM1, PRRC2A, RSL1D1, SLCO4A1, SYCP2L, TDRD3,
TMEM150B, TNRC18, UIMC1, YBX3, ZFP42, ZNF728
